# nucleotide-excision repair, DNA gap filling

Organism: Dictyostelium discoideum
Source: Gene Ontology annotations
Aspect: biological process
Evidence codes: IBA biological aspect of ancestor

Repair of the gap in the DNA helix by DNA polymerase and DNA ligase after the portion of the strand containing the lesion has been removed by pyrimidine-dimer repair enzymes.

Genes annotated directly: involved in, IBA (4):
DDB_G0283189 DDB_G0294609 lig4 polD1

Identifier: GO:0006297
Parent terms: is a DNA metabolic process; part of nucleotide-excision repair
